Organism: Homo sapiens
Source: LncTarD

Negatively regulated targets (1):
- miR-3130-3p: Triple-negative breast cancer, cell viability(+);cell migration(+);cell invasion(+);apoptosis process(-);cancer progression(+); PMID 31539132

Regulator (lncRNA or gene): LINC01096 (long independently transcribed non-coding RNA 1096)
